Organism: Mus musculus
Source: Rat Genome Database disease ontology annotations
Evidence codes: IAGP association of genotype and phenotype; ISO sequence orthology

Genes annotated directly (1):
- Cfap44 (cilia and flagella associated protein 44): IAGP from MouseDO; ISO from OMIM

Disease: spermatogenic failure 20
A spermatogenic failure that is characterized by autosomal recessive inheritance of sperm flagellar morphological abnormalities that has material basis in mutation in the CFAP44 gene on chromosome 3q13.
Identifier: DOID:0070166
Synonyms: SPGF20
Parent terms: is a autosomal recessive disease; is a spermatogenic failure
